Organism: Danio rerio
Source: FishEnrichr library GO Biological Process GeneRIF
Set type: genes linked to the term through PubMed papers that mention both

Genes (14):
her4.2, mdka, thrb, lbhl, neurod1, opn1lw1, fgf8a, tbx2b, ctnnb1, med12, stat3, otx2b, cerkl, opn1lw2

Gene set: regulation of photoreceptor cell differentiation (GO:0046532)
